# DNA synthesis involved in DNA repair

Organism: Gallus gallus
Source: Gene Ontology annotations
Aspect: biological process
Evidence codes: IBA biological aspect of ancestor; IDA direct assay; IEA electronic annotation

Synthesis of DNA that proceeds from the broken 3' single-strand DNA end and uses the homologous intact duplex as the template.

Genes annotated directly (4):
- POLA1 (DNA polymerase alpha 1, catalytic subunit): involved in, IBA
- POLD4 (DNA polymerase delta 4, accessory subunit): involved in, IEA; IBA
- POLG (DNA polymerase gamma, catalytic subunit): involved in, IDA PMID:3930505
- WRNIP1 (Werner helicase interacting protein 1): involved in, IBA; IEA

Genes annotated directly: involved in, IEA (4):
POLD1 POLE SIRT1 WRN

Further genes annotated to more specific terms (3):
- POLD3 (DNA polymerase delta 3, accessory subunit)
- SPATA22 (spermatogenesis associated 22)
- SYCP1 (synaptonemal complex protein 1)

Identifier: GO:0000731
Parent terms: is a DNA biosynthetic process; part of DNA repair
Child terms with annotated genes: meiotic DNA repair synthesis (2); DNA synthesis involved in UV-damage excision repair (1)
